# Renal Cell Carcinoma

Organism: Homo sapiens
Source: DisGeNET, curated associations
Class: Neoplastic Process

Associated genes (128):
- FLCN (folliculin): score 0.90; CTD, GENOMICS_ENGLAND; 2 papers
- EPAS1 (endothelial PAS domain protein 1): score 0.70; CTD; 1 papers
- PTEN (phosphatase and tensin homolog): score 0.70; CTD; 1 papers
- VHL (von Hippel-Lindau tumor suppressor): score 0.70; CTD, GENOMICS_ENGLAND; 10 papers
- OGG1 (8-oxoguanine DNA glycosylase): score 0.62; CTD; 0 papers
- PTGS2 (prostaglandin-endoperoxide synthase 2): score 0.60; CTD; 1 papers
- NF2 (NF2, moesin-ezrin-radixin like (MERLIN) tumor suppressor): score 0.51; CTD; 1 papers
- MTOR (mechanistic target of rapamycin kinase): score 0.50; CTD; 1 papers
- MITF (melanocyte inducing transcription factor): score 0.50; CTD; 1 papers
- PIK3CA (phosphatidylinositol-4,5-bisphosphate 3-kinase catalytic subunit alpha): score 0.50; CTD; 1 papers
- TFE3 (transcription factor binding to IGHM enhancer 3): score 0.50; CTD; 0 papers
- TP53 (tumor protein p53): score 0.50; CTD; 4 papers
- TSC1 (TSC complex subunit 1): score 0.50; CTD; 1 papers
- BAP1 (BRCA1 associated deubiquitinase 1): score 0.50; CTD; 4 papers
- ELOC (elongin C): score 0.46; CTD; 1 papers
- HNF1B (HNF1 homeobox B): score 0.45; CTD; 0 papers
- SLC49A4 (solute carrier family 49 member 4): score 0.43; CTD; 0 papers
- HNF1A (HNF1 homeobox A): score 0.42; CTD; 0 papers
- KEAP1 (kelch like ECH associated protein 1): score 0.42; CTD; 1 papers
- RNF139 (ring finger protein 139): score 0.41; CTD; 0 papers
- ALK (ALK receptor tyrosine kinase): score 0.40; CTD; 1 papers
- SCARB1 (scavenger receptor class B member 1): score 0.40; CTD; 1 papers
- ERBB2 (erb-b2 receptor tyrosine kinase 2): score 0.40; CTD; 1 papers
- GJB1 (gap junction protein beta 1): score 0.40; CTD; 1 papers
- GSTM1 (glutathione S-transferase mu 1): score 0.40; CTD; 2 papers
- GSTT1 (glutathione S-transferase theta 1): score 0.40; CTD; 2 papers
- IL6 (interleukin 6): score 0.40; CTD; 1 papers
- KRT7 (keratin 7): score 0.40; CTD; 2 papers
- MET (MET proto-oncogene, receptor tyrosine kinase): score 0.40; CTD; 1 papers
- PRCC (proline rich mitotic checkpoint control factor): score 0.40; CTD; 0 papers
- TGM2 (transglutaminase 2): score 0.40; CTD; 1 papers
- TNFSF10 (TNF superfamily member 10): score 0.40; CTD; 1 papers
- ADIPOQ (adiponectin, C1Q and collagen domain containing): score 0.40; CTD; 1 papers
- SETD2 (SET domain containing 2, histone lysine methyltransferase): score 0.40; CTD; 2 papers
- PBRM1 (polybromo 1): score 0.40; CTD; 2 papers
- FLT1 (fms related receptor tyrosine kinase 1): score 0.38; CTD; 1 papers
- GSTP1 (glutathione S-transferase pi 1): score 0.37; CTD; 1 papers
- BIRC7 (baculoviral IAP repeat containing 7): score 0.37; CTD; 2 papers
- IL13 (interleukin 13): score 0.36; CTD; 1 papers
- BIRC5 (baculoviral IAP repeat containing 5): score 0.34; CTD; 1 papers
- DAPK1 (death associated protein kinase 1): score 0.34; CTD; 1 papers
- ANXA4 (annexin A4): score 0.33; CTD; 1 papers
- APAF1 (apoptotic peptidase activating factor 1): score 0.33; CTD; 1 papers
- APRT (adenine phosphoribosyltransferase): score 0.33; CTD; 1 papers
- L1CAM (L1 cell adhesion molecule): score 0.33; CTD; 1 papers
- POMC (proopiomelanocortin): score 0.33; CTD; 1 papers
- PVALB (parvalbumin): score 0.33; CTD; 1 papers
- SFRP2 (secreted frizzled related protein 2): score 0.33; CTD; 1 papers
- SLC2A1 (solute carrier family 2 member 1): score 0.33; CTD; 1 papers
- ALOX5 (arachidonate 5-lipoxygenase): score 0.32; CTD; 1 papers
- HSPB1 (heat shock protein family B (small) member 1): score 0.32; CTD; 1 papers
- IFNA2 (interferon alpha 2): score 0.32; CTD; 1 papers
- IL4R (interleukin 4 receptor): score 0.32; CTD; 2 papers
- PAK1 (p21 (RAC1) activated kinase 1): score 0.32; CTD; 1 papers
- SOD2 (superoxide dismutase 2): score 0.32; CTD; 1 papers
- ACHE (acetylcholinesterase (Yt blood group)): score 0.31; CTD; 1 papers
- ACY1 (aminoacylase 1): score 0.31; CTD; 1 papers
- ALDH1A1 (aldehyde dehydrogenase 1 family member A1): score 0.31; CTD; 1 papers
- BCHE (butyrylcholinesterase): score 0.31; CTD; 1 papers
- CASP2 (caspase 2): score 0.31; CTD; 1 papers
- CRABP1 (cellular retinoic acid binding protein 1): score 0.31; CTD; 1 papers
- PGK1 (phosphoglycerate kinase 1): score 0.31; CTD; 1 papers
- RELA (RELA proto-oncogene, NF-kB subunit): score 0.31; CTD; 1 papers
- KDM5C (lysine demethylase 5C): score 0.31; CTD; 1 papers
- UNC5C (unc-5 netrin receptor C): score 0.31; CTD; 1 papers
- NDRG1 (N-myc downstream regulated 1): score 0.31; CTD; 1 papers
- BTG3 (BTG anti-proliferation factor 3): score 0.31; CTD; 1 papers
- ALAD (aminolevulinate dehydratase): score 0.30; CTD; 1 papers
- ALOX12B (arachidonate 12-lipoxygenase, 12R type): score 0.30; CTD; 1 papers
- CAPG (capping actin protein, gelsolin like): score 0.30; CTD; 1 papers
- CNN2 (calponin 2): score 0.30; CTD; 1 papers
- CRYAB (crystallin alpha B): score 0.30; CTD; 1 papers
- CTSB (cathepsin B): score 0.30; CTD; 1 papers
- CTSD (cathepsin D): score 0.30; CTD; 1 papers
- EEF2 (eukaryotic translation elongation factor 2): score 0.30; CTD; 1 papers
- GRB7 (growth factor receptor bound protein 7): score 0.30; CTD; 1 papers
- HARS1 (histidyl-tRNA synthetase 1): score 0.30; CTD; 1 papers
- HSPA9 (heat shock protein family A (Hsp70) member 9): score 0.30; CTD; 1 papers
- HSPD1 (heat shock protein family D (Hsp60) member 1): score 0.30; CTD; 1 papers
- IL6R (interleukin 6 receptor): score 0.30; CTD; 1 papers
- KCNMA1 (potassium calcium-activated channel subfamily M alpha 1): score 0.30; CTD; 1 papers
- KRT8 (keratin 8): score 0.30; CTD; 1 papers
- KRT32 (keratin 32): score 0.30; CTD; 1 papers
- LDHB (lactate dehydrogenase B): score 0.30; CTD; 1 papers
- M6PR (mannose-6-phosphate receptor, cation dependent): score 0.30; CTD; 1 papers
- MUC4 (mucin 4, cell surface associated): score 0.30; CTD; 1 papers
- PEBP1 (phosphatidylethanolamine binding protein 1): score 0.30; CTD; 1 papers
- PDHB (pyruvate dehydrogenase E1 subunit beta): score 0.30; CTD; 1 papers
- RYR1 (ryanodine receptor 1): score 0.30; CTD; 1 papers
- SLC5A3 (solute carrier family 5 member 3): score 0.30; CTD; 1 papers
- MLLT10 (MLLT10 histone lysine methyltransferase DOT1L cofactor): score 0.30; CTD; 1 papers
- TAGLN2 (transgelin 2): score 0.30; CTD; 1 papers
- CRADD (CARD and death domain containing adaptor protein): score 0.30; CTD; 1 papers
- FPGT (fucose-1-phosphate guanylyltransferase): score 0.30; CTD; 1 papers
- INPP4B (inositol polyphosphate-4-phosphatase type II B): score 0.30; CTD; 1 papers
- RPL14 (ribosomal protein L14): score 0.30; CTD; 1 papers
- ZNF536 (zinc finger protein 536): score 0.30; CTD; 1 papers
- CUL7 (cullin 7): score 0.30; CTD; 1 papers
- CPQ (carboxypeptidase Q): score 0.30; CTD; 1 papers
- AKAP13 (A-kinase anchoring protein 13): score 0.30; CTD; 1 papers
- PDXDC1 (pyridoxal dependent decarboxylase domain containing 1): score 0.30; CTD; 1 papers
- SYNE2 (spectrin repeat containing nuclear envelope protein 2): score 0.30; CTD; 1 papers
- PRAME (PRAME nuclear receptor transcriptional regulator): score 0.30; CTD; 1 papers
- YIPF3 (Yip1 domain family member 3): score 0.30; CTD; 1 papers
- PNKD (PNKD metallo-beta-lactamase domain containing): score 0.30; CTD; 1 papers
- SHANK1 (SH3 and multiple ankyrin repeat domains 1): score 0.30; CTD; 1 papers
- LRP1B (LDL receptor related protein 1B): score 0.30; CTD; 1 papers
- TET2 (tet methylcytosine dioxygenase 2): score 0.30; CTD; 1 papers
- PIDD1 (p53-induced death domain protein 1): score 0.30; CTD; 1 papers
- AP5M1 (adaptor related protein complex 5 subunit mu 1): score 0.30; CTD; 1 papers
- FMN2 (formin 2): score 0.30; CTD; 1 papers
- SPTBN4 (spectrin beta, non-erythrocytic 4): score 0.30; CTD; 1 papers
- AHNAK (AHNAK nucleoprotein): score 0.30; CTD; 1 papers
- LMAN2L (lectin, mannose binding 2 like): score 0.30; CTD; 1 papers
- CARD11 (caspase recruitment domain family member 11): score 0.30; CTD; 1 papers
- NAV3 (neuron navigator 3): score 0.30; CTD; 1 papers
- ZNF765 (zinc finger protein 765): score 0.30; CTD; 1 papers
- NLRP12 (NLR family pyrin domain containing 12): score 0.30; CTD; 1 papers
- ZNF804A (zinc finger protein 804A): score 0.30; CTD; 1 papers
- CSMD3 (CUB and Sushi multiple domains 3): score 0.30; CTD; 2 papers
- LRRK2 (leucine rich repeat kinase 2): score 0.30; CTD; 1 papers
- ASB15 (ankyrin repeat and SOCS box containing 15): score 0.30; CTD; 1 papers
- DNHD1 (dynein heavy chain domain 1): score 0.30; CTD; 1 papers
- FAAH2 (fatty acid amide hydrolase 2): score 0.30; CTD; 1 papers
- OR4C13 (olfactory receptor family 4 subfamily C member 13): score 0.30; CTD; 1 papers
- VMO1 (vitelline membrane outer layer 1 homolog): score 0.30; CTD; 1 papers
- MSGN1 (mesogenin 1): score 0.30; CTD; 1 papers
- FAM111B (FAM111 trypsin like peptidase B): score 0.30; CTD; 1 papers

UMLS: C0007134
